Maple Syrup Urine Disease
Homo sapiens, PathWhiz, Enrichment Map gene sets

Identifier: PW000064

Genes (28):
- ABAT (4-aminobutyrate aminotransferase)
- ACAA2 (acetyl-CoA acyltransferase 2)
- ACAD8 (acyl-CoA dehydrogenase family member 8)
- ACADM (acyl-CoA dehydrogenase medium chain)
- ACADS (acyl-CoA dehydrogenase short chain)
- ACADSB (acyl-CoA dehydrogenase short/branched chain)
- ACAT1 (acetyl-CoA acetyltransferase 1)
- ALDH2 (aldehyde dehydrogenase 2 family member)
- ALDH6A1 (aldehyde dehydrogenase 6 family member A1)
- AOX1 (aldehyde oxidase 1)
- AUH (AU RNA binding methylglutaconyl-CoA hydratase)
- BCAT1 (branched chain amino acid transaminase 1)
- BCKDHA (branched chain keto acid dehydrogenase E1 subunit alpha)
- BCKDHB (branched chain keto acid dehydrogenase E1 subunit beta)
- DBT (dihydrolipoamide branched chain transacylase E2)
- DLD (dihydrolipoamide dehydrogenase)
- ECHS1 (enoyl-CoA hydratase, short chain 1)
- HIBADH (3-hydroxyisobutyrate dehydrogenase)
- HIBCH (3-hydroxyisobutyryl-CoA hydrolase)
- HMGCL (3-hydroxy-3-methylglutaryl-CoA lyase)
- HMGCS2 (3-hydroxy-3-methylglutaryl-CoA synthase 2)
- HSD17B10 (hydroxysteroid 17-beta dehydrogenase 10)
- IVD (isovaleryl-CoA dehydrogenase)
- MCCC1 (methylcrotonyl-CoA carboxylase subunit 1)
- MCCC2 (methylcrotonyl-CoA carboxylase subunit 2)
- OXCT1 (3-oxoacid CoA-transferase 1)
- PCCA (propionyl-CoA carboxylase subunit alpha)
- PCCB (propionyl-CoA carboxylase subunit beta)
